carbohydrate binding
Pseudomonas aeruginosa PAO1, Gene Ontology annotations

Binding to a carbohydrate, which includes monosaccharides, oligosaccharides and polysaccharides as well as substances derived from monosaccharides by reduction of the carbonyl group (alditols), by oxidation of one or more hydroxy groups to afford the corresponding aldehydes, ketones, or carboxylic acids, or by replacement of one or more hydroxy group(s) by a hydrogen atom. Cyclitols are generally not regarded as carbohydrates.

Identifier: GO:0030246
Synonyms: sugar binding
Parent terms: is a binding
Child terms with annotated genes: monosaccharide binding (6); oligosaccharide binding (2)
Aspect: molecular function
Evidence codes: IBA biological aspect of ancestor; IDA direct assay; IEA electronic annotation

Genes annotated directly (2):
- lecB (fucose-binding lectin PA-IIL): enables, IDA PMID:15870442
- PA3779 (hypothetical protein): enables, IBA

Genes annotated directly: enables, IEA (7):
chiC, PA3185, PA3759, PA5078, PA5422, PA5438, rbsB

Further genes annotated to more specific terms (7):
PA4515, PA2068, PA0310, pgi, glk, PA1682, wbpZ
